Organism: Homo sapiens
Source: miEAA, miRTarBase mature

microRNAs (3):
- hsa-miR-146a-5p
- hsa-miR-335-5p
- hsa-miR-26b-5p

microRNA set: TRIM22
